Gene set: endocardial cushion morphogenesis
Species: Homo sapiens
Database: Harmonizome dataset GO Biological Process Annotations
Description: The process in which the anatomical structure of the endocardial cushion is generated and organized. The endocardial cushion is a specialized region of mesenchymal cells that will give rise to the heart septa and valves. (Gene Ontology, GO_0003203)
Link: http://amigo.geneontology.org/amigo/term/GO:0003203
Set type: biological process
Association: gene-biological process associations from curated gene annotations
Measurement: association by literature curation

Genes (9):
NOTCH1 TBX2 HEY1 BMP2 HEYL ISL1 TWIST1 TBX20 SOX9
